GO term: phosphoenolpyruvate transmembrane transporter activity
Species: Candida albicans SC5314
Database: Gene Ontology annotations
Description: Enables the transfer of a phosphoenolpyruvate from one side of a membrane to the other.
Identifier: GO:0089721
Parent terms: is a monocarboxylic acid transmembrane transporter activity; is a organophosphate ester transmembrane transporter activity
Aspect: molecular function
Evidence codes: IEA electronic annotation

Genes annotated directly (1):
- SLY41 (Sly41p): enables, IEA
